MP_ABNORMAL_DENTAL_ARCH_MORPHOLOGY
Mus musculus, MSigDB 2026.2.Mm, Mammalian Phenotype Ontology

any structural anomaly of either of the two arches (crescent arrangements) of teeth, one on each jaw, that together constitute the dentition

Exact source: MP:0030254

Members (328):
4930453N24Rik, Abcg5, Abi3bp, Acp4, Acvr2a, Adam23, Adamts2, Adgrf2, Aff3, Agap1, Agpat2, Akap9, Alkbh1, Alpl, Ambn, Amelx, Amtn, Ank, Ano5, Antxr1, Arhgap29, Arl6, Ascl5, Asphd1, Atg4b,
Atr, B9d2, Barx1, Baz1b, Bbx, Bcl11b, Bcorl1, Bmp7, Bnip2, Cabp5, Camk4, Cbx1, Cbx2, Cbx5, Ccdc154, Ccdc90b, Ccl2, Ccnd1, Cdkn1b, Cdo1, Cdon, Chaserr, Chd1, Chst14, Chuk,
Clcn5, Clcn7, Clock, Cnnm4, Cobll1, Col10a1, Col1a1, Cpne7, Crebbp, Csf1, Csf1r, Csgalnact1, Ctnnb1, Ctsk, Ctsl, Cyb5d1, Cyp2e1, Dcaf5, Dcn, Ddc, Diaph1, Dip2a, Disp1, Dkk1, Dlx5,
Dmp1, Dmrt3, Dnm3os, Dspp, Dym, E2f6, E330023G01Rik, Eda, Edar, Edaradd, Ednra, Ehbp1l1, Ehd1, Ehmt1, Eif3k, Enam, Erf, Esyt1, Etnppl, Evc, Evc2, Exoc3l2, Fam20a, Fam20c, Fam219a,
Fam227b, Fam83h, Fancc, Fanci, Fbxw16, Fbxw18, Fbxw20, Fgf10, Fgf20, Fgf9, Fgfr1, Fgfr2, Fgfr3, Fhip1b, Fig4, Fmc1, Fos, Foxa2, Foxn3, Foxn4, Fst, Ftl1, Fuz, Gabrg1, Gadl1,
Gas1, Gata3, Gfpt2, Gja1, Gjb6, Gli2, Gli3, Grem2, Gtf2ird1, Gzmb, Hbs1l, Hhat, Hipk2, Hmgb1, Hoxb1, Hoxb8, Hsd17b4, Hsp90aa1, Ibsp, Ide, Idua, Ift27, Ift88, Il1r1, Inhba,
Irf6, Irx1, Isx, Itch, Itga11, Itgb6, Jkamp, Jmjd4, Kat14, Kcnn4, Klhl25, Klk4, Kremen1, Krtap9-5, Lama3, Lama5, Lamb3, Lamc2, Lef1, Lgr6, Lhx5, Lmna, Lpar1, Lrp4, Lrp6,
Lrrk1, Ltbp1, Ltbp3, Lztfl1, Map3k11, Mast4, Mecom, Mecp2, Med13l, Meis3, Mex3b, Miga2, Mink1, Mitf, Mmp14, Mmp20, Morc2a, Msx1, Msx2, Mtf2, Mtmr9, Myzap, Ncoa3, Nectin1, Nectin3,
Nf2, Nfam1, Nfe2l2, Nfic, Ngfr, Nkx2-3, Nos2, Notum, Npepps, Nphp3, Npr2, Nsd2, Nsun2, Oas1c, Odaph, Os9, Osr2, Ostm1, Otud7a, Pabir2, Papss2, Parva, Pax9, Pbx3, Pdss2,
Peak1, Peds1, Pitx2, Pkhd1, Polr1b, Postn, Pou1f1, Ppp2r1b, Prdm8, Prickle1, Prss47, Ptbp2, Ptch1, Pthlh, Ptpn9, Pvr, Rai1, Rasl11b, Rbbp7, Recql4, Relt, Rgs2, Rhobtb3, Rims4, Rlbp1,
Rogdi, Ropn1l, Rpgrip1l, Rps6ka3, Rspo2, Runx2, Samm50, Satb2, Sc5d, Setd5, Sh3pxd2b, Sim2, Sirt1, Sirt6, Ska1, Slc10a7, Slc20a2, Slc24a4, Slc25a21, Slc39a13, Slc4a2, Slc4a4, Slc6a3, Slc6a5, Slco4c1,
Slx4, Smg1, Smpd3, Snx10, Sostdc1, Sox3, Sp3, Sp6, Sparc, Spi1, Spred1, Spry2, Spry4, Src, Ssu2, Stag1, Strada, Tbx1, Tchp, Tcirg1, Tead1, Tent5a, Tgfa, Tgfb1, Tmem273,
Tnfrsf11a, Tnfsf11, Tnn, Tom1l2, Tppp3, Traf6, Trex1, Trp63, Trps1, Tyro3, Uros, Vax1, Vegfa, Vwde, Wdr72, Wiz, Wnt10a, Wsb2, Wwp2, Wwtr1, Ypel2, Zc2hc1b, Zdhhc20, Zfat, Zic3,
Zic5, Zmpste24, Zzef1
